Organism: Homo sapiens
Source: Enrichr library Enrichr Users Contributed Lists 2020
Set type: gene lists contributed by users
Resource: https://maayanlab.cloud/Enrichr

Genes (154):
EGR1, TP63, NFKB1, PTTG1, FOXF2, TFAP2C, CREBBP, JUND, PITX1, HIF1A, TCF4, FOXJ1, SNAI1, ETS2, CEBPB, NFIA, TEAD1, STAT3, MIR133B, ZNF281, PURA, ARNT, GATA6, POU2F1, GATA2,
JDP2, SREBF2, FOXC1, CREB1, NR5A2, SPI1, CDX2, CACYBP, CREM, POU2F2, E2F6, STAT1, ETS1, HINFP, HOXD9, NFYA, RORB, MYB, NR1H3, APEX1, ZBTB16, SP1, FOXI1, EP300, ZBTB7A,
FOXA1, MBD2, MAX, CRX, GATA1, PPARG, IRF2, AHR, REL, PLAU, RARA, RBPJ, GLI2, TFAP2A, UBTF, CIITA, STAT5B, EIF4EBP1, RUNX1, CBX5, TBP, NR1I2, BRCA1, ESR1, USF1,
THRA, NR3C1, ESR2, SND1, SMAD4, NR2F1, GTF2I, CEBPD, HMGA1, HIVEP1, HNF1A, MIB2, FOS, ZNF148, IRF8, LEF1, GFI1, NR1H2, TP53, ZNF354C, CBFB, KLF11, SP3, KLF13, RELB,
FOXF1, MTF1, PCBP1, TFAP2D, ZFHX3, TEAD2, HNF4A, RXRA, NRF1, TEAD4, NFIC, PITX2, SMARCA2, TCF3, GATA3, KLF5, NR5A1, ATF2, MYOG, CRTC3, KLF4, MIR210, NFYB, IKZF1, SAMD9L,
ATF4, NFE2, REPIN1, JUN, WT1, PGR, PPARA, ELK4, ETV4, E2F1, SNAI2, FOXL1, PTTG2, RELA, MAPK14, LTF, ELK1, YY1, PTTG3P, SRF, MEF2A, USF2, THRB, SREBF1, STAT4,
MZF1, ELF3, HOXA5, CRTC1

Set: dehghan, dataset: 5874edf8f5d098f7125947d5dacdf390
